Transcription factor: FOXE1 (forkhead box E1)
Species: Homo sapiens
Database: ChEA3 tissue library, colon
Content: genes co-expressed with the factor in samples of this tissue

Co-expressed genes (299):
NLRP10, FST, PCDH10, RP11-157E21.3, NEFM, FGF5, ACAN, GDF6, AK5, ELN, INHBA, RTN4, OR10A3, DUX4L51, AC008522.1, CRYAB, SEPTIN11, NID2, RPL26P9, KB-1433G4.1, RNGTTP1, ITGA11, RP11-395C17.1, FGF1, VEGFC,
ZNF804A, AC006116.27, MAP1B, ALKAL1, RP11-309L24.6, KRTAP1-5, SERTAD4, AMIGO2, FAM180A, ARSJ, BMPER, DOK5, AC006116.14, C1orf198, PCDHGC5, MAP1A, TMEM47, IGFBP3, ERVV-2, SCN9A, TMEM178B, NTM, LOX, NREP, STC2,
HMGB3P18, CDC42EP3, OR4F15, ANGPT1, COL8A1, ITGB1P1, NRK, RP11-57A24.2, SHISA3, CCND1, CTC-432M15.3, GREM1, CALHM5, RP6-60B16.1, SUSD5, PPP1R3C, RAB3B, FRMD6, OR4K4P, CDH6, CTB-14A14.2, PLPPR4, OR3A5P, RGS4, SGIP1,
VGLL3, NEK7, TMEM263, ATP10A, FGF2, MYH2, TPM1, AC008746.9, CTB-49A3.1, FBN1, AC140725.8, R3HDM2P1, CCDC80, EPG5, SERPINE2, RP11-272L13.4, ARSB, COX6CP5, EXT1, RP6-43L17.1, UBE2CP3, DGKI, XYLT1, RAPH1, DLC1,
KATNAL1, CMKLR2, CCN2, PDE1C, MORF4L1P7, OR4F14P, OR4G2P, PCDHGB4, PCDHGA7, HIF1A, NDUFB10P2, OR52E1, DSEL, AC009237.2, MYOZ2, RP11-136F16.2, FMN2, RP11-556O9.3, NAV3, PCDHGC4, MARK2P10, YIPF5, ARID5B, PRDX4P1, PRKD1,
CDH11, H1-1, HMGN2P16, SDC2, COBLL1, KCNQ5, AC133644.3, PCDHGA12, RP11-294L11.1, AF146191.8, GRIA3, TRIM32, GMNC, SLC9A6, OSBPL9P2, MARCHF4, PRR16, BNC1, CALD1, RBM24, UACA, RND3, RP11-1396O13.22, KRTAP2-2, SGCB,
UCHL1, RP5-926E3.1, CAP2, CEP170, EDA2R, CYP1B1, RP11-62C3.10, SEC31A, FIGN, RP11-359H3.4, MFGE8, RIMS1, NGF, FN1, NAP1L3, ACKR4, AGGF1P3, LRRC17, EVA1A, SGCD, FHIP2A, RP11-756G12.1, HMCN1, CYP2F2P, DAB2,
SPOCK1, OR5P2, KRTAP27-1, USP9YP1, OR4A41P, MTRNR2L6, LSM3P4, ELOCP32, MRPL49P2, DKK3, ATRNL1, ELL2, SPDL1, AC006499.5, C8orf48, RP11-62J1.3, PCDHB3, RGS7, ACTC1, CALU, RP11-57K17.1, ARHGAP20, PCDHGA2, AGKP1, RP11-65E10.1,
RTL3, RP11-417N10.3, DUXAP11, NPR3, CCDC190, MYO1B, WI2-1896O14.1, RP11-572M11.2, PALM2AKAP2, MYH1, FAM204CP, HIPK2, NALCN, GALNT13, USP9YP20, AC068491.3, RP11-210L7.1, ZMAT3, PKD2, RP11-561N12.6, KCND2, SH2D5, TRPC4, INSYN2B, TRAM2,
FAP, MTRNR2L8, TAS2R41, RP11-491H9.4, CTD-2372A4.1, GLI2, WWC2, RP11-864G5.8, MFAP5, FBLN5, RGMB, NKAIN1P1, CCN3, EDIL3, ST6GALNAC2P1, KIAA1549L, HSPB2, SYNC, CTD-2127O16.2, SNRPGP16, DEFB125, AP4E1, PEA15, VN1R78P, KCTD16,
GPR176, RP3-495O10.1, ADAMTS3, OR4F21, ROBO1, RP11-769N21.2, RP11-795J1.2, SLC16A2, AL772307.1, PTPRQ, OR4G1P, TNFRSF11B, ANTXR1, ALDH1L2, AC007115.3, CAPNS2, ADAMTS5, BDNF, GLIS1, FNDC3B, EPHA5, NOL7, GLIPR1, UBR3, SEC24D,
LPAR1, OR4D8P, F2RL2, STK32B, CEP170P1, CCDC85A, OR5B10P, SGCE, CNOT4, MRAS, DCLK2, C1DP3, RP11-111F5.2, APC, STAM, VCAN, CDR1, KLF8P1, SCFD2, RP5-1046G13.2, RP11-548K12.5, ZXDB, FRMPD4, NTF3
